Phenotype: germ cell compartment anucleate
Species: Caenorhabditis elegans
Database: WormBase phenotype annotations
Description: Germ cell compartments do not contain a nucleus.
Identifier: WBPhenotype:0001971
Parent terms: is a germ cell compartment nuclei number variant

Genes whose perturbation gives this phenotype (122):
- ani-2 (Anillin-like protein 2): (RNAi) WBPaper00038381
- aos-1 (SUMO-activating enzyme subunit aos-1): (RNAi) WBPaper00038381
- apb-1 (AP complex subunit beta): (RNAi) WBPaper00038381
- arf-1 (ADP-ribosylation factor 1-like 2): (RNAi) WBPaper00038381
- asb-1 (ATP synthase F(0) complex subunit B1, mitochondrial): (RNAi) WBPaper00038381
- atad-3 (ATPase family AAA domain-containing protein 3): (RNAi) WBPaper00038381
- atln-1 (GB1/RHD3-type G domain-containing protein): (RNAi) WBPaper00038381
- atp-1 (ATP synthase subunit alpha, mitochondrial): (RNAi) WBPaper00038381
- atp-3 (Oligomycin sensitivity conferral protein): (RNAi) WBPaper00038381
- atp-4 (ATP synthase-coupling factor 6, mitochondrial): (RNAi) WBPaper00038381
- B0041.9 (ncRNA): (RNAi) WBPaper00038381
- C37C3.2 (Eukaryotic translation initiation factor 5): (RNAi) WBPaper00038381
- C47G2.3 (Mitochondrial import inner membrane translocase subunit tim-22): (RNAi) WBPaper00038381
- cap-1 (F-actin-capping protein subunit alpha): (RNAi) WBPaper00038381
- ccf-1 (CCR4-NOT transcription complex subunit 7): (RNAi) WBPaper00038381
- ccm-3 (Programmed cell death protein 10 homolog): (RNAi) WBPaper00038381
- cct-2 (T-complex protein 1 subunit beta): (RNAi) WBPaper00038381
- cct-4 (T-complex protein 1 subunit delta): (RNAi) WBPaper00038381
- cct-7 (T-complex protein 1 subunit eta): (RNAi) WBPaper00038381
- cct-8 (CCT-theta;T-complex protein 1 subunit theta): (RNAi) WBPaper00038381
- chc-1 (putative clathrin heavy chain 1): (RNAi) WBPaper00038381
- copd-1 (putative coatomer subunit delta): (RNAi) WBPaper00038381
- D1007.20 (ncRNA): (RNAi) WBPaper00038381
- dlc-1 (Dynein light chain 1, cytoplasmic): (RNAi) WBPaper00038381
- dyn-1 (Dynamin): (RNAi) WBPaper00038381
- E03H4.8 (COPA/B second beta-propeller domain-containing protein): (RNAi) WBPaper00038381
- efr-3 (Protein EFR3 homolog): (RNAi) WBPaper00038381
- egl-45 (Eukaryotic translation initiation factor 3 subunit A): (RNAi) WBPaper00038381
- erfa-3 (GTP-eEF1A C-terminal domain-containing protein;Tr-type G domain-containing protein): (RNAi) WBPaper00038381
- erm-1 (Moesin/ezrin/radixin homolog 1): (RNAi) WBPaper00038381
- F01G10.9 (aECM cysteine-cradle domain-containing protein): (RNAi) WBPaper00038381
- F21D5.7 (Signal recognition particle 54 kDa protein): (RNAi) WBPaper00038381
- F49C12.12 (DUF1648 domain-containing protein;Ribonuclease kappa): (RNAi) WBPaper00038381
- F59C6.12 (UPF0598 protein F59C6.12): (RNAi) WBPaper00038381
- fars-1 (phenylalanine--tRNA ligase): (RNAi) WBPaper00038381
- hmgr-1 (3-hydroxy-3-methylglutaryl coenzyme A reductase): (RNAi) WBPaper00038381
- hmgs-1 (Hydroxymethylglutaryl-CoA synthase): (RNAi) WBPaper00038381
- hrpr-1 (RRM domain-containing protein): (RNAi) WBPaper00038381
- hsp-4 (Endoplasmic reticulum chaperone BiP homolog;Heat shock 70 kDa protein D): (RNAi) WBPaper00038381
- imb-3 (Importin N-terminal domain-containing protein): (RNAi) WBPaper00038381
- kars-1 (Lysine--tRNA ligase): (RNAi) WBPaper00038381
- kdp-1 (KASH (Klarsicht/ANC-1/Syne Homology) Domain Protein): (RNAi) WBPaper00038381
- kin-18 (Serine/threonine-protein kinase SULU): (RNAi) WBPaper00038381
- kin-19 (Casein kinase I isoform alpha): (RNAi) WBPaper00038381
- let-607 (CREB-H transcription factor homolog let-607): (RNAi) WBPaper00038381
- let-754 (Adenylate kinase): (RNAi) WBPaper00038381
- lin-3 (EGF-like domain-containing protein;Protein lin-3): (RNAi) WBPaper00038381
- lin-41 (Protein lin-41): (RNAi) WBPaper00038381
- lin-45 (Raf homolog serine/threonine-protein kinase): (RNAi) WBPaper00038381
- mdt-15 (Mediator of RNA polymerase II transcription subunit 15): (RNAi) WBPaper00038381
- mek-2 (Dual specificity mitogen-activated protein kinase kinase mek-2): (RNAi) WBPaper00038381
- mpk-1 (Mitogen-activated protein kinase mpk-1): (RNAi) WBPaper00038381
- mrps-10 (Small ribosomal subunit protein uS10m): (RNAi) WBPaper00038381
- mup-2 (Troponin T): (RNAi) WBPaper00038381
- ndub-10 (NADH dehydrogenase): (RNAi) WBPaper00038381
- noca-1 (Non-centrosomal microtubule array protein 1): (RNAi) WBPaper00038381
- nud-1 (Nuclear migration protein nudC): (RNAi) WBPaper00038381
- orai-1 (Protein orai): (RNAi) WBPaper00038381
- ostd-1 (Dolichyl-diphosphooligosaccharide--protein glycosyltransferase subunit 2): (RNAi) WBPaper00038381
- paa-1 (putative serine/threonine-protein phosphatase PP2A regulatory subunit): (RNAi) WBPaper00038381
- pars-1 (proline--tRNA ligase): (RNAi) WBPaper00038381
- pas-3 (Proteasome subunit alpha type-4): (RNAi) WBPaper00038381
- pas-5 (Proteasome subunit alpha type-5): (RNAi) WBPaper00038381
- pas-6 (Proteasome subunit alpha type-1): (RNAi) WBPaper00038381
- pat-10 (EF-hand domain-containing protein): (RNAi) WBPaper00038381
- pat-3 (Integrin beta pat-3): (RNAi) WBPaper00038381
- pat-4 (Integrin-linked protein kinase homolog pat-4): (RNAi) WBPaper00038381
- pbs-1 (Proteasome subunit beta): (RNAi) WBPaper00038381
- pbs-2 (Proteasome subunit beta): (RNAi) WBPaper00038381
- pbs-5 (Proteasome subunit pbs-5): (RNAi) WBPaper00038381
- pcf-11 (CID domain-containing protein;Polyadenylation and cleavage factor homolog 11): (RNAi) WBPaper00038381
- perm-5 (PERMeable eggshell): (RNAi) WBPaper00038381
- pes-8 (Patterned Expression Site): (RNAi) WBPaper00038381
- plc-1 (1-phosphatidylinositol 4,5-bisphosphate phosphodiesterase epsilon-1;Phosphoinositide phospholipase C): (RNAi) WBPaper00038381
- ppk-1 (PIPK domain-containing protein): (RNAi) WBPaper00038381
- prp-19 (Pre-mRNA-processing factor 19): (RNAi) WBPaper00038381
- ran-1 (GTP-binding nuclear protein ran-1): (RNAi) WBPaper00038381
- ran-2 (Ran GTPase-activating protein 2): (RNAi) WBPaper00038381
- rga-3 (Rho-GAP domain-containing protein): (RNAi) WBPaper00038381
- rpl-11.1 (Large ribosomal subunit protein uL5A): (RNAi) WBPaper00038381
- rpl-21 (Large ribosomal subunit protein eL21): (RNAi) WBPaper00038381
- rpl-4 (Large ribosomal subunit protein uL4): (RNAi) WBPaper00038381
- rpn-1 (26S proteasome non-ATPase regulatory subunit 2): (RNAi) WBPaper00038381
- rpn-2 (26S proteasome non-ATPase regulatory subunit 1): (RNAi) WBPaper00038381
- rpn-3 (26S proteasome non-ATPase regulatory subunit 3): (RNAi) WBPaper00038381
- rpn-6.1 (putative 26S proteasome regulatory subunit rpn-6.1): (RNAi) WBPaper00038381
- rpn-7 (26S proteasome non-ATPase regulatory subunit 6): (RNAi) WBPaper00038381
- rps-2 (Small ribosomal subunit protein uS5): (RNAi) WBPaper00038381
- rps-24 (Small ribosomal subunit protein eS24): (RNAi) WBPaper00038381
- rpt-1 (26S proteasome regulatory subunit 7): (RNAi) WBPaper00038381
- rpt-3 (putative 26S proteasome regulatory subunit 6B): (RNAi) WBPaper00038381
- rpt-4 (putative 26S proteasome regulatory subunit 10B): (RNAi) WBPaper00038381
- rpt-5 (26S protease regulatory subunit 6A): (RNAi) WBPaper00038381
- sar-1 (Small COPII coat GTPase SAR1): (RNAi) WBPaper00038381
- sec-12 (WD_REPEATS_REGION domain-containing protein): (RNAi) WBPaper00038381
- sec-24.1 (Protein transport protein Sec24C): (RNAi) WBPaper00038381
- sec-61.A (Translocon Sec61/SecY plug domain-containing protein): (RNAi) WBPaper00038381
- spcs-2 (Signal peptidase complex subunit 2): (RNAi) WBPaper00038381
- spcs-3 (Signal peptidase complex subunit 3): (RNAi) WBPaper00038381
- T05H4.11 (DUF4706 domain-containing protein): (RNAi) WBPaper00038381
- T07A9.14 (Small ribosomal subunit protein eS24): (RNAi) WBPaper00038381
- tads-1 (Replication termination factor 2): (RNAi) WBPaper00038381
- tba-1 (Tubulin alpha chain): (RNAi) WBPaper00038381
- tbg-1 (Tubulin gamma chain): (RNAi) WBPaper00038381
- timm-23 (Mitochondrial import inner membrane translocase subunit TIM23): (RNAi) WBPaper00038381
- tomm-40 (Mitochondrial import receptor subunit TOM40 homolog): (RNAi) WBPaper00038381
- ttr-14 (Transthyretin-like family protein): (RNAi) WBPaper00038381
- uba-1 (E1 ubiquitin-activating enzyme): (RNAi) WBPaper00038381
- ubq-1 (Ubiquitin-related): (RNAi) WBPaper00038381
- vha-1 (V-type proton ATPase 16 kDa proteolipid subunit c 1): (RNAi) WBPaper00038381
- vha-10 (putative V-type proton ATPase subunit G): (RNAi) WBPaper00038381
- vha-12 (V-type proton ATPase subunit B 1): (RNAi) WBPaper00038381
- vha-13 (V-type proton ATPase catalytic subunit A): (RNAi) WBPaper00038381
- vha-14 (V-type proton ATPase subunit D): (RNAi) WBPaper00038381
- vha-16 (V-type proton ATPase subunit): (RNAi) WBPaper00038381
- vha-19 (V-type proton ATPase subunit S1): (RNAi) WBPaper00038381
- vha-2 (V-type proton ATPase 16 kDa proteolipid subunit c 3): (RNAi) WBPaper00038381
- vha-4 (V-type proton ATPase 21 kDa proteolipid subunit c''): (RNAi) WBPaper00038381
- vha-8 (V-type proton ATPase subunit E): (RNAi) WBPaper00038381
- wee-1.3 (Membrane-associated tyrosine- and threonine-specific cdc2-inhibitory kinase wee-1.3): (RNAi) WBPaper00038381
- Y57E12AL.6 (uncharacterized protein): (RNAi) WBPaper00038381
- ykt-6 (synaptobrevin family protein): (RNAi) WBPaper00038381
